# Spasm

Organism: Homo sapiens
Source: DisGeNET, all sources
Class: Sign or Symptom

Score 0.3 or more (2):
GCG, OXT

Score 0.1 to 0.3 (137):
COL4A1 KCNA1 PON1 ACADM ACADVL AMPD1 AMPD3 ANG SLC25A4 ANXA11 AR ATP1A1 ATP2A1 CFAP410 CACNA1S CASQ1 CASR CAV3 CCNF CHRNE CLCN1 CLCNKB CPT2 CYP24A1 DAO
DCTN1 DGUOK DLD DMD DNA2 DPAGT1 EIF4G1 EPHA4 ERBB4 FKTN FUS GABRA3 GBA1 GFPT1 GLA GLE1 GNA11 GNAS HADHA HADHB HINT1 HNRNPA1 HSPB1 KCNJ1 LAMA2
LDHA ATXN3 MPV17 MT-ATP6 MT-TW MYH7 NEFH NEK1 PRKN PFN1 PGK1 PODXL POLG PON2 PON3 PRPH ALDH18A1 RTN2 ATXN2 SCN4A SLC12A1 SLC12A3 SLC20A2 SMN1 SMN2
SNCA SOD1 STIM1 SUOX UCHL1 VCP TAF15 STX16 SQSTM1 VAPB MATR3 DNAJC6 FIG4 WASHC5 MFN2 ABCB6 OPTN TFG POMT1 PPARGC1A POLG2 PARK7 MORC2 UNC13A DNAJC13
TARDBP ISCU CHMP2B GIGYF2 PHGDH HTRA2 FLVCR1 TBK1 GMPPB PSAT1 UBQLN2 RRM2B MAP3K20 TREM2 TRPM7 VPS13C VPS35 GLT8D1 TWNK TRAPPC11 PINK1 FKRP PYROXD1 OPA3 FBXO38
ORAI1 ALG2 FDX2 LRRK2 TRPM6 ALG14 C9orf72 DOK7 KY CHCHD10 CRPPA KCNJ18

Score below 0.1, mostly text-mined (33):
- NOS3 (nitric oxide synthase 3)
- ADRB2 (adrenoceptor beta 2)
- AMPH (amphiphysin)
- APC (APC regulator of Wnt signaling pathway)
- CCK (cholecystokinin)
- CDKN2B (cyclin dependent kinase inhibitor 2B)
- CRH (corticotropin releasing hormone)
- ACE (angiotensin I converting enzyme)
- TOR1A (torsin family 1 member A)
- EDN1 (endothelin 1)
- GAD2 (glutamate decarboxylase 2)
- GFAP (glial fibrillary acidic protein)
- KCNJ6 (potassium inwardly rectifying channel subfamily J member 6)
- MB (myoglobin)
- MBP (myelin basic protein)
- MECP2 (methyl-CpG binding protein 2)
- NTF3 (neurotrophin 3)
- POMC (proopiomelanocortin)
- PTS (6-pyruvoyltetrahydropterin synthase)
- SCN8A (sodium voltage-gated channel alpha subunit 8)
- SGCD (sarcoglycan delta)
- SLC2A1 (solute carrier family 2 member 1)
- CDKL5 (cyclin dependent kinase like 5)
- STXBP1 (syntaxin binding protein 1)
- LGI1 (leucine rich glioma inactivated 1)
- MRPL28 (mitochondrial ribosomal protein L28)
- SUB1 (SUB1 regulator of transcription)
- PLCB1 (phospholipase C beta 1)
- PART1 (prostate androgen-regulated transcript 1)
- NXT1 (nuclear transport factor 2 like export factor 1)
- DPYSL5 (dihydropyrimidinase like 5)
- ARX (aristaless related homeobox)
- H3P9 (H3 histone pseudogene 9)

UMLS: C0037763
